# PMC4378994-pone.0116668.s005.xlsx-miR103 Vs Neg1 559 Genes down-Symbol

Organism: Homo sapiens
Source: Enrichr library Rummagene signatures
Set type: gene sets mined from supplementary tables of open-access papers
Resource: https://rummagene.com/

Labelled down (383):
TMEM179B, FAM43A, RNF181, GAMT, PTTG3P, MRPL11, PMM1, GTF2A2, MTERF1, TRAPPC5, CYB5A, DCTN3, NPM3, MGMT, CDKN3, DNLZ, NDUFA8, NHP2, POLR2H, IFITM3, HSPB2, TOMM6, CD151, POLR2L, CFD,
COX14, GTF2H5, COX17, TMEM126A, BCAT2, HSPB6, H2AC18, HDDC2, TWIST2, SMIM19, SNRPF, BSCL2, MRPL21, MORN2, BOLA2B, CLEC11A, APCDD1, DHRS4, ETFB, UQCRB, HIGD1A, RPS29, FKBP1A, RPL13, SUGCT,
IFI27, PEG10, POLR2I, VSIR, ATP5F1EP2, TCEAL5, DBNDD2, CUTA, GAL3ST4, LY6E, LGALS3, LYPLAL1, RPL23A, S100A13, PTMS, DHRS4L2, HIGD2B, ACOT13, MGST2, NBL1, MRPL55, UQCC2, SMPD1, TRAPPC2L, ANKRD9,
ECHS1, FAM162B, TRIOBP, SNX21, NDUFB10, ID2, COPZ2, TAGLN2, RPS21, RPL39L, DPM3, UFC1, ATP5F1D, DNPH1, COX7B, DEF8, NAA38, SKIC8, TMEM250, MPV17, TMEM205, BEX1, TMEM219, NME4, MYL9,
VKORC1, PEBP1, MTCP1, CISD1, PHF5A, POLE4, CENPB, NDUFB6, TRAPPC1, FBL, MYL6B, CCDC28B, MRPS15, AURKAIP1, PSMB5, H2AJ, MRPS33, H1-0, H2AC19, NDUFA6, RNASEK, RBIS, TP53I13, MRPL22, ARL2,
SERF1B, ECH1, PSMB10, SCAMP3, POLR1D, PLPP1, CCDC34, YBEY, DHRS3, DESI1, SVBP, PDCD2, TLCD5, DDTL, NDUFB3, ATP5ME, ATP5MF, CARHSP1, IFI27L2, PXMP2, BOLA2, YIF1B, MRPL20, MRPL24, TRIAP1,
DYNLRB1, PCBD1, RPP21, RAC2, MRPS24, MRPS18C, UBL5, SNRPC, MRPL54, PAFAH1B3, RABAC1, CDKN2C, SF3B5, IFTAP, SCO2, NOSIP, CCDC167, PTTG1, GALNT16, GYPC, H1-2, NSMCE1, POLR2F, OAF, CTDSP1,
LSM2, MDK, SF3B6, BLOC1S1, IGFBP4, NENF, LY96, SWI5, MRPL51, ATP6V0E1, HCFC1R1, RPL14, TLE5, MRPL36, UXT, NDUFA2, EVA1B, WDR83OS, BAD, HEBP2, CYBA, ATP6V0E2, DCXR, RPLP0P6, AVPI1,
VAMP5, PTTG2, H2AC20, TSPO, CFAP68, COX16, CIAO2B, LSM5, ZDHHC4, TMEM45A, SNRNP25, CZIB, MICOS10-NBL1, BAX, PPP2R3C, SERF1A, IFI27L1, PTGIS, MRPL53, NME3, TECR, RPAIN, CDC42EP5, ECI1, EIF3K,
SCAND1, LAMTOR4, PRICKLE4, PYCARD, EMC6, DHRS4L1, MMP11, BNIP3, AHNAK, ETFRF1, PLAC9, THYN1, SFT2D1, CRIP1, NDUFA13, TMEM14A, ATOX1, TMEM216, ALKBH7, H2BC5, ATRAID, RTRAF, NDUFS3, RPL17, LAGE3,
METTL5, ZMAT2, BOLA3, VPS28, GRN, RPLP0, ALDOC, SUN2, MGLL, ANKRD29, ATP5F1E, FKBP2, EIF1B, AIP, TOMM5, CHMP2A, NDUFB7, CKLF, IFITM1, RBX1, GUCD1, CLEC3B, RPA3, MCTS1, HSPE1,
UQCR10, MRPL17, NDUFA12, LAMA5, MRPS17, RTL8A, PEMT, POLR2G, MCRIP1, CRELD2, AAMDC, DGCR6, FKBP1C, CRYAB, EEF1AKMT1, AK1, ARF5, NMRAL1, ZMAT5, RPLP1, ANG, CACYBP, DRAP1, ANAPC11, EDF1,
TPMT, CUEDC2, S100A3, UBE2F, ATP5MC1, MRPL40, ENTREP3, TCEAL3, TAF10, ZMYM6, OCEL1, GTF3C6, LARP6, AP1S1, ZNHIT1, CTXN1, POP5, PHLDA3, DBI, TARBP2, DYNLT2B, NDUFS4, EBPL, THEM6, REX1BD,
MAP4K2, COA3, SIVA1, RTL8B, S100A11, NAXE, NINJ1, WHR1, TMEM91, HSPB3, OSR2, TMEM256, SNRPN, INKA1, PHPT1, DDT, DGCR6L, BEX3, TRPT1, ERCC1, SNURF, COMMD1, BEX2, TBCB, COX7A1,
ABHD14A, NUDCD2, PAPPA, HINT2, EXOSC1, CHCHD10, MSRB2, KLHDC8B, TCEA3, LAMTOR5, MAP1LC3A, PSMB9, KRT10, CYP26B1, TMEM51, LAMTOR2, STX8, CDK4, SRM, RTL8C, ZNF428, PSME2, TMUB1, COX6A1, ATP5IF1,
MTHFS, MICOS13, NDUFB9, HIGD2A, LSM10, MRPL23, H2BC13, RPL34

Study: PMC4378994
